GO term: lamin binding
Species: Sus scrofa
Database: Gene Ontology annotations
Description: Binding to lamin; any of a group of intermediate-filament proteins that form the fibrous matrix on the inner surface of the nuclear envelope.
Identifier: GO:0005521
Parent terms: is a protein binding
Aspect: molecular function
Evidence codes: IEA electronic annotation

Genes annotated directly: enables, IEA (5):
AKAP8L TMEM201 PKP1 BNIP3L SUN1
